intracellular oxygen homeostasis
Rattus norvegicus, Gene Ontology annotations

A homeostatic process involved in the maintenance of a steady state level of oxygen within a cell.

Identifier: GO:0032364
Synonyms: cellular oxygen homeostasis
Parent terms: is a intracellular chemical homeostasis
Aspect: biological process
Evidence codes: IBA biological aspect of ancestor; IEA electronic annotation; IMP mutant phenotype; ISO sequence orthology

Genes annotated directly (9):
- Wnt7b (Wnt family member 7B): acts upstream of or within, ISO
- Hif3a (hypoxia inducible factor 3 subunit alpha): involved in, IBA
- Nnt (nicotinamide nucleotide transhydrogenase): involved in, IMP PMID:24722990
- Ciao3 (cytosolic iron-sulfur assembly component 3): involved in, ISO
- Epas1 (endothelial PAS domain protein 1): involved in, IBA
- Sod2 (superoxide dismutase 2): involved in, IEA; ISO
- Egln1 (egl-9 family hypoxia-inducible factor 1): involved in, ISO
- Aqp11 (aquaporin 11): involved in, ISO
- Hif1a (hypoxia inducible factor 1 subunit alpha): acts upstream of or within, ISO | involved in, IBA; ISO
